# Endothelial cell, Lymph node, Kaposi's Sarcoma

Organism: Homo sapiens
Source: CellMarker 2.0
Tissue: Lymph node
Condition: Kaposi's Sarcoma

Marker genes (1):
- CD34 (CD34 molecule): experiment (PMID 9108935)

Cell Ontology: CL:0000115
Papers: Visualization of human herpesvirus type 8 in Kaposi's sarcoma by light and transmission electron microscopy. AIDS (London, England) 1997 (PMID 9108935)
